Transcription factor: GATA6 (GATA binding protein 6)
Species: Homo sapiens
Database: ChEA3 tissue library, ovary
Content: genes co-expressed with the factor in samples of this tissue

Co-expressed genes (300):
KLHL4, ZEB2, DPYSL3, ZFAND5, DHCR24, SORBS2, HSD11B1, FLRT2, KIF13B, PRKAR2B, SLC47A1, TAB3, NR5A2, APPL2, SLC46A3, ALDH3A2, TCAF1, TMEM229A, CCDC69, IL6ST, CUL4B, AADAC, STAR, PEG3, SMARCA1,
RHOU, PRKX, SPHKAP, GREB1, PTGS2, RP11-815D16.1, GASK1B, GATA4, FKBP5, RP11-1113L8.2, MGARP, ITPR1, MAP3K5, TNFSF11, RPL17P46, RGL1, MBOAT4, PORCN, TMX4, SLC6A6, HSD3B2, PCSK6, SCARB1, ALAD, ACSL4,
ARHGAP20, GLDN, UGP2, ATP1A1, ZNF189, LCN9, THBS4, RTL9, CCKBR, TMEM200A, HSD3BP1, GPC6, PXYLP1, ECE1, FOXO1, CMAS, JCAD, PWWP3B, PCNX1, C2CD2, CYP11A1, INHA, ADAMTS9, RP5-1055C14.6, ELOVL5,
MFSD6, ACSS3, FHOD3, CTB-50E14.5, NOBOX, C3orf36, HPCAL4, USP13, TMEM150C, TECRL, ZNF275, DCAF12L2, CPM, ST3GAL4, SEMA3A, NPTX2, NT5C1A, RAPGEF4, ADPRH, WIPF3, PLP1, HS2ST1, MRO, RAB11FIP3, ELK1,
OCRL, NPY2R, AOC3, CD99, HDC, AMOTL1, FNDC4, TMEM37, AQP2, RUNX2, FOS, SIMC1, CYP51A1P2, AC013461.1, TGM4, CHST3, RDX, PTPRN, SUN2, SCD, ADORA2BP1, WNK3, RP11-12D5.2, PLA2G4A, SFRP5,
NTS, LRRC8A, NUDT16, CYP51A1, PKP2, HSPG2, MSMO1, ENTPD6, TMEM229B, SETDB2, SRPX, WI2-1896O14.1, SLCO2A1, CITED1, CDC14B, CYP2AB1P, CSDC2, ACP3, CRISPLD2, PROK1, BNIP3L, STOM, MCL1, FLVCR2, RP11-809N8.5,
SDK1, PPM1L, KIAA1958, MRAP, MMD, RAB20, GAPDHP74, RNF14, FOSB, TMEM164, GREB1L, HIF1A, GRB14, FUT4, CST2, RP1-229K20.5, RP11-3B12.4, TCAF1P1, JUN, SERINC3, HMGCR, LINGO2, FDX1, CSGALNACT1, TEF,
PSD3, PHF10, RP11-217F16.1, PCGF5, ELAPOR2, ABCA8, PRKCH, ME2, PRRG1, NREP, PRKCA, NKAIN1, NSG1, IRAK3, LCT, MAN1A1, TRPC3, TCAF2P1, BBS12, MDFIC, RP11-498D10.8, C11orf96, PPP1R15B, NEK7, MCC,
KL, ARHGAP6, HSPB3, HMGCS1, RP11-446H18.1, FGFBP2, NCOA1, RP11-364B14.3, WDR44, ITPRID2, GRAMD1B, VCF1, OSMR, PDE7B, C1orf141, PTPRH, TBC1D9B, AASS, GSTA4, UBR3, MTCO1P39, SCML2P2, SMIM3, ARHGAP42, EGR1,
PTGES, LDLR, SAMHD1, KLF9, CHST7, ESYT2, CTD-2104P17.1, KCTD8, MYO1B, TBL1X, CTC-459F4.8, LHCGR, NDFIP1, BMP3, CTIF, CCDC85A, TFE3, NPY5R, HSD3BP2, PTPN21, ARHGEF6, ACAN, CELA2B, ANTXR2, TRBJ1-6,
ARL5AP3, CITED2, ANKRD22, GNS, C1QTNF1, GPC1, ADAMTS1, NEK9, SOCS5, RHBDD2, WASF1, CLCN6, UBE2FP1, GARIN4, CCDC6, RP11-155G14.5, TOX2, EGR2, NPR3, MORF4L2, ZCCHC14, NECAB2, DUOX2, FHIP1B, KLF6,
MBNL3, PTPRG, SLC7A4, ACE2, SRPX2, LRAT, SMC6, AC110754.3, MERTK, GCLC, PARM1, SERINC1, PPM1H, RASD1, FLNB, EGR4, DIRAS3, RHOB, DCAF8L2, MOCOS, RP11-764I5.1, SMIM14, UNC5C, RPL21P133, FKBP11
